gastric ulcer
Mus musculus, Rat Genome Database disease ontology annotations

Ulceration of the GASTRIC MUCOSA due to contact with GASTRIC JUICE. It is often associated with HELICOBACTER PYLORI infection or consumption of nonsteroidal anti-inflammatory drugs (NSAIDS).

Identifier: DOID:10808
Synonyms: acute gastric ulcer with haemorrhage and perforation; acute gastric ulcer with hemorrhage and obstruction; acute gastric ulcer with hemorrhage and perforation; acute gastric ulcer with hemorrhage and perforation, with obstruction; acute gastric ulcer with hemorrhage and perforation, without mention of obstruction; acute gastric ulcer with hemorrhage AND with perforation but without obstruction
Parent terms: is a peptic ulcer disease
Evidence codes: IAGP association of genotype and phenotype; IMP mutant phenotype; ISO sequence orthology

Genes annotated directly (57):
- Adm (adrenomedullin): ISO from CTD PMID:9845272
- Angpt1 (angiopoietin 1): ISO PMID:12768384
- Oxt (oxytocin): ISO PMID:11764003
- Mmp2 (matrix metallopeptidase 2): ISO PMID:15375341
- Il1b (interleukin 1 beta): ISO from CTD PMID:11376495
- Efemp1 (epidermal growth factor-containing fibulin-like extracellular matrix protein 1): ISO from ClinVar PMID:25741868
- Cck (cholecystokinin): ISO from CTD PMID:10422768
- Vgf (VGF nerve growth factor inducible): ISO from CTD PMID:20805684
- Ptgs1 (prostaglandin-endoperoxide synthase 1): ISO from CTD PMID:10594344
- Trpv1 (transient receptor potential cation channel, subfamily V, member 1): treatment, ISO PMID:15125461
- Fgf2 (fibroblast growth factor 2): treatment, ISO PMID:9127818
- Mapk3 (mitogen-activated protein kinase 3): ISO PMID:25518106
- Tnf (tumor necrosis factor): ISO from CTD PMID:15138204
- Vegfa (vascular endothelial growth factor A): ISO from CTD PMID:11353854
- F13a1 (coagulation factor XIII, A1 subunit): ISO PMID:11435721
- Agt (angiotensinogen): treatment, ISO PMID:24231511
- Nos3 (nitric oxide synthase 3, endothelial cell): ISO from CTD PMID:19066340 | treatment, ISO PMID:29095895
- Lep (leptin): ISO from CTD PMID:10422768
- Ada (adenosine deaminase): ISO PMID:20029210
- Il23a (interleukin 23, alpha subunit p19): treatment, IMP PMID:23874957
- Tek (TEK receptor tyrosine kinase): ISO PMID:12768384
- Ptgs2 (prostaglandin-endoperoxide synthase 2): IAGP PMID:17673547; ISO from CTD PMID:10594344; ISO PMID:17673547
- Bcl2 (B cell leukemia/lymphoma 2): treatment, ISO PMID:24378970
- Sst (somatostatin): ISO PMID:17990461
- Cat (catalase): ISO PMID:17895592; ISO from CTD PMID:1887894
- Nrg1 (neuregulin 1): ISO from CTD PMID:16357062
- Fasl (Fas ligand): treatment, ISO PMID:29339218
- Cftr (CF transmembrane conductance regulator): treatment, ISO PMID:23596793
- Mmp3 (matrix metallopeptidase 3): ISO PMID:15375341
- Ptger1 (prostaglandin E receptor 1 (subtype EP1)): treatment, IMP PMID:10807413; ISO PMID:10807413
- Oxtr (oxytocin receptor): ISO PMID:11764003
- Epo (erythropoietin): ISO from CTD PMID:20723003
- Muc5ac (mucin 5, subtypes A and C, tracheobronchial/gastric): ISO PMID:11956390 | treatment, ISO PMID:16240224
- Timp1 (tissue inhibitor of metalloproteinase 1): ISO PMID:15375341
- Angpt2 (angiopoietin 2): ISO PMID:12768384
- Egf (epidermal growth factor): ISO from CTD PMID:9324159
- Foxo4 (forkhead box O4): ISO PMID:22735908
- Mapk1 (mitogen-activated protein kinase 1): ISO PMID:25518106
- Bcl2l1 (BCL2-like 1): treatment, ISO PMID:24378970
- Psmc5 (protease (prosome, macropain) 26S subunit, ATPase 5): ISO from ClinVar PMID:25741868
- Fas (Fas cell surface death receptor): treatment, ISO PMID:29339218
- Nos2 (nitric oxide synthase 2, inducible): ISO from CTD PMID:12481160
- Col18a1 (collagen, type XVIII, alpha 1): ISO PMID:11353854
- Fos (Fos proto-oncogene, AP-1 transcription factor subunit): treatment, ISO PMID:24496494; ISO PMID:37637418
- Tff1 (trefoil factor 1): ISO PMID:11350545
- Idua (iduronidase, alpha-L): ISO PMID:3713687
- Casp3 (caspase 3): treatment, ISO PMID:29339218
- Muc6 (mucin 6, gastric): treatment, ISO PMID:16240224
- Il25 (interleukin 25): treatment, ISO PMID:26054198
- Mmp9 (matrix metallopeptidase 9): ISO from CTD PMID:17603938; ISO PMID:17603938
- Mmp13 (matrix metallopeptidase 13): ISO PMID:15375341
- Ghrl (ghrelin): ISO from CTD PMID:15177919
- Hrh3 (histamine receptor H3): ISO PMID:15680274
- Cblif (cobalamin binding intrinsic factor): ISO PMID:26485402
- Iapp (islet amyloid polypeptide): ISO from CTD PMID:9286623
- Bad (BCL2-associated agonist of cell death): treatment, ISO PMID:24378970
- Stk11 (serine/threonine kinase 11): ISO from ClinVar PMID:19892943
